Organism: Homo sapiens
Source: miEAA, miRWalk Pathways mature

microRNAs (70):
- hsa-let-7a-5p
- hsa-let-7b-5p
- hsa-let-7c-5p
- hsa-miR-100-5p
- hsa-miR-101-3p
- hsa-miR-106b-5p
- hsa-miR-10a-5p
- hsa-miR-122-5p
- hsa-miR-1225-3p
- hsa-miR-1226-3p
- hsa-miR-124-3p
- hsa-miR-1260b
- hsa-miR-128-3p
- hsa-miR-146a-5p
- hsa-miR-149-5p
- hsa-miR-155-5p
- hsa-miR-15b-5p
- hsa-miR-16-5p
- hsa-miR-17-3p
- hsa-miR-181a-5p
- hsa-miR-181b-5p
- hsa-miR-181d-5p
- hsa-miR-183-5p
- hsa-miR-185-5p
- hsa-miR-186-5p
- hsa-miR-18a-3p
- hsa-miR-191-5p
- hsa-miR-192-5p
- hsa-miR-193b-3p
- hsa-miR-196a-5p
- hsa-miR-197-3p
- hsa-miR-204-5p
- hsa-miR-20a-5p
- hsa-miR-21-5p
- hsa-miR-22-3p
- hsa-miR-221-3p
- hsa-miR-222-3p
- hsa-miR-23a-3p
- hsa-miR-23b-3p
- hsa-miR-24-3p
- hsa-miR-25-3p
- hsa-miR-26a-5p
- hsa-miR-26b-5p
- hsa-miR-27a-3p
- hsa-miR-30a-5p
- hsa-miR-30b-5p
- hsa-miR-31-5p
- hsa-miR-320a-3p
- hsa-miR-324-5p
- hsa-miR-331-3p
- hsa-miR-335-5p
- hsa-miR-33a-5p
- hsa-miR-340-5p
- hsa-miR-342-3p
- hsa-miR-34a-5p
- hsa-miR-375-3p
- hsa-miR-377-3p
- hsa-miR-378a-3p
- hsa-miR-484
- hsa-miR-489-3p
- hsa-miR-615-3p
- hsa-miR-7-5p
- hsa-miR-744-5p
- hsa-miR-769-3p
- hsa-miR-769-5p
- hsa-miR-877-3p
- hsa-miR-92b-5p
- hsa-miR-93-3p
- hsa-miR-935
- hsa-miR-98-5p

microRNA set: hsa04146 Peroxisome
